Organism: Homo sapiens
Source: Harmonizome dataset WikiPathways Pathways 2024
Set type: pathway
Association: protein-pathway associations from curated pathways
Measurement: association by literature curation

Genes (59):
ACTA2, ALDH1A2, AP2B1, AXIN2, BMP4, BMP7, CITED1, CTNNB1, DCN, DES, EGLN1, EGLN2, EGLN3, EMX2, EPO, EYA1, FAT4, FGF7, FGF8, FOXD1, GDNF, HNF1A, HNF1B, HNF4A, JAG1,
KCTD1, KDR, KIT, LHX1, NOTCH1, NPHS1, NPHS2, NT5E, NTN1, OSR1, PAX2, PBX1, PDGFRB, PECAM1, RARA, RARB, REN, RSPO1, RSPO3, SALL1, SFRP1, SIX1, SIX2, SMAD1, SMAD5,
TBX18, TCF21, TGFB1, TLX1, TNC, VSX2, WNT4, WNT5A, WT1

Gene list: Markers of kidney cell lineage
Link: https://www.wikipathways.org/pathways/WP5236.html
